Organism: Homo sapiens
Source: Rat Genome Database disease ontology annotations
Evidence codes: IAGP association of genotype and phenotype

Genes annotated directly (3):
- CCM2 (CCM2 scaffold protein): susceptibility, IAGP PMID:17160895
- COL4A1 (collagen type IV alpha 1 chain): IAGP PMID:16598045
- KRAS (KRas proto-oncogene, GTPase): IAGP from ClinVar PMID:18669174

Further genes annotated to more specific terms (33):
ACE ACVRL1 ALOXE3 BRAF CAND2 CDH2 EGFR ENG FGB FLT1 GLI2 GNA14 IL17RD IL6 KAT6A KDR KRIT1 LEMD3 MAP3K3 MAP4K4 NLRP3 NOTCH3 NOTCH4 PDCD10 PIK3CA
PITPNM3 PON1 PREX2 PTEN PTGIS SARS1 VEGFA ZFYVE16

Disease: Central Nervous System Vascular Malformations
Congenital, inherited, or acquired abnormalities involving ARTERIES; VEINS; or venous sinuses in the BRAIN; SPINAL CORD; and MENINGES.
Identifier: DOID:9003443
Synonyms: Brain Capillary Telangiectasia; Brain Vascular Malformation; Central Nervous System Congenital Vascular Malformations; Central Nervous System Vascular Anomalies; Congenital Vascular Malformations, Central Nevous System; Congenital Vascular Malformations, Nervous System
Parent terms: is a Vascular Malformations; is a Nervous System Malformations
Child terms with annotated genes: cerebral cavernous malformation (14); arteriovenous malformations of the brain (22); Hyperkeratotic Cutaneous Capillary-Venous Malformations Associated with Cerebral Capillary Malformations (1); Central Nervous System Venous Angioma (3); Cavernous Malformations of CNS and Retina (1)
